# Hypomelanosis of Ito

Organism: Homo sapiens
Source: Enrichr library Rare Diseases GeneRIF Gene Lists
Set type: genes associated with a disease
Resource: https://www.ncbi.nlm.nih.gov/gene/about-generif

Genes (154):
ASIP, APEX1, GPR143, GNAS, MIR196A2, MLPH, IFNG, SLC24A5, PTPN22, ESR2, TNF, ERCC1, LOXL1, VDR, IL1B, STAT3, PTGS2, CTLA4, UNC13D, ERCC2, NRAS, SMOC2, LMNA, MBL2, STK11,
FOXO3, MC1R, ACE, TYRP1, ENPP1, MTHFR, TXNDC5, NFE2L2, EDNRB, DDB2, DDB1, GZMB, FGFR3, KRT5, IKBKG, SOX10, MYG1, XPC, MLANA, AIRE, HPS1, PAX3, HLA-C, COMT, HPS5,
MITF, CTNNB1, TP53, ERCC5, TAP1, SHH, IL4, XPA, KIT, TGFB1, IL17A, FGFR2, AP3B1, CXCL8, PGR, INSR, ENG, RAF1, NOS2, KITLG, NR1H3, PEX1, HLA-DRB1, MCHR1, BRAF,
ADAR, NF1, PDGFRA, HLA-B, OCA2, F2RL1, DDR1, GSTT1, TP63, POGLUT1, PI4K2A, TGFBR2, PTEN, POFUT1, NLRP1, BMPR1A, SPRED1, CDKN2A, HSPA4, EDN1, RAB27A, ERCC3, IL1RN, CAT, ICAM1,
SASH1, ERCC4, MAP2K2, GSTP1, HLA-DQB1, BLOC1S1, CCR6, SMAD4, GNAQ, PIK3CA, POLH, DTNBP1, SIRT1, CCR5, RNU4ATAC, GSTM1, POLA1, TSLP, MYO7A, ABCB6, FOXP1, GPER1, IL2RA, CXCL10, IL6,
ITGB1, GPX1, POMC, PRKACA, HLA-G, RNASET2, PTPN11, SLC45A2, HLA-A, PMEL, SLC29A3, RAB38, UVRAG, PLCD1, FOXP3, TYR, HPS6, AQP3, HPS4, MAP2K1, FGF7, LTA, FAS, IFITM1, PEX6,
CD4, HPS3, XBP1, TGM5
